Organism: Homo sapiens
Source: Enrichr library MAGMA Drugs and Diseases
Set type: genes mapped to variants associated with a trait
Resource: https://github.com/nybell/drugsets/tree/main/DATA/GENESETS

Genes (26):
CHRNA2, PGRMC1, ABCB1, CYBA, NCF2, ERCC6, CYP2D6, NCF1, OPRM1, RAC1, OPRK1, SLC6A2, GRIN2C, CYP3A4, CHRNA7, CHRNB2, RAC2, CHRNA4, OPRD1, CHRNB4, GRIN3A, SIGMAR1, CHRNA3, CYBB, NCF4,
SLC6A4

Gene set: Cough Suppressant
